Experiment (factor, PMID, method, cell type, species): ZNF217 24962896 CHIPSEQ MCF7 HUMAN
Species: Homo sapiens
Database: ChEA3, literature ChIP-seq library
Content: genes bound by the factor in one published ChIP-seq study

Putative targets (1416):
ADRA2C, RHCG, PODXL, ZNF704, SOCS2, PCDH10, CHCHD3, AUTS2, MIOS, MAD1L1, CDH12, EPB41L5, PTPRJ, SPATA31B1P, FSTL5, PRIM2, LUZP2, ZDHHC7, P2RY6, VASH1, LFNG, ALK, LPP, PTGFRN, SORCS1,
CDK1, TLE4, SDC4, SLC22A15, SLC11A2, CCDC12, KCNIP1, TNRC6A, ELAPOR1, VAV3, TLE3, ATP23, NTRK2, DISC1, DENND1B, GSN, BNC1, TMPRSS3, ACTN1, PARD3B, KCTD3, C1GALT1, RAB3GAP2, FLT1, CXADR,
CP, CPQ, ARHGAP10, MYO1B, KLF3, PRRC2B, ARMC2, ACBD6, HS6ST1, SPOPL, SPIRE2, HAS2, EGLN3, NHLH2, GNA12, SATB1, NR3C1, ZNF767P, BRINP3, TMEM196, MACF1, SLCO4C1, ARHGAP5, CSNK1A1, SGCG,
ARL4C, ATP8A2, STX3, MAML2, UBR5, ARHGEF28, ELOVL5, PPM1L, MYOF, CPLX2, ARHGEF10L, ESRRG, TANK, IER5, RGS9, HIVEP3, PPP1R13B, GREB1, SLC27A2, MACROD2, TAFA2, SLC2A10, OR6S1, XBP1, GREB1L,
TXNRD1, PCSK6, PLPP1, LIMA1, EMP2, DMRT2, CHSY1, JAK1, SH2D4B, ZNF536, CRYBG3, FRS2, RAD54B, PPP1R12B, RAI14, CITED2, KLHDC4, PTPRC, TNP1, EHD4, TANC2, SH3RF2, ATXN7L1, ENOX1, PDZK1,
ME3, NKPD1, RERG, FBXO33, LSM3, RAB11FIP4, ACVR2A, SALL4, DAPK1, RNF43, FBP1, GLCCI1, S100A10, BOD1, MSI2, LOXL1, DSTN, BCL9L, ZDHHC20, CTSL3P, FRMD6, HSPB1, SLC16A7, MITF, POM121L2,
MLPH, PIEZO2, LYPD6, COL18A1, BCL7C, CAND1, CNGB3, BICDL1, SGMS1, FREM2, TSNARE1, SLC38A4, CADPS2, SLC25A36, MYC, PLA2G4A, ODC1, B3GNT2, PKP2, DNMBP, NMUR2, GPR157, CORO2A, CPEB1, THBS1,
SYK, CDKAL1, KLHL25, IKZF2, NIBAN2, LHFPL2, MTDH, NEBL, MECOM, GNA14, MGAT4A, ZNF804A, PARN, IGSF5, KLF6, FBXO31, RGS7, ETNK2, CCDC85C, MLXIP, TTC39C, BAALC, HNRNPA3, TANC1, ANK3,
JCAD, LCORL, KYNU, RHOBTB3, NXPH2, SLC30A8, USP7, FOS, OR4D9, ZBTB38, CDH4, TERC, MTSS1, TLR5, SLC38A2, ARL4A, FRY, IGF1R, HEG1, PRDM9, PPP1R1C, FAM86C1P, WIPF1, WSB1, FHIT,
CAPN13, OSR1, ADCY5, CDV3, RAP2B, ETS2, ACTBL2, EDN3, FAM20C, PDP1, BTBD9, SFMBT2, CHCHD6, ABCC3, PPL, SSTR1, SVIL, FGF10, BMPR1B, PLXNA4, MAP3K3, DIRAS2, SH3BP4, GRIP1, SLC45A4,
ADGRV1, CCDC6, SOX9, MON2, PKIB, S100A11, ARHGAP17, PRKCA, KRT18, GBE1, ITGB6, EFNA5, ROPN1L, TLE1, CALML3, CD180, SMYD3, TMTC2, STK39, TSEN15, MAMDC2, CHN2, CCDC88C, SYN3, CBLB,
ADAM12, ARNT, SRGAP3, CD47, MME, FRMD4A, HES1, PIK3C2B, TBL1XR1, ACOXL, LINC-PINT, AKAP1, PAK4, ERCC4, XYLT1, NFIA, SEC61B, RAPH1, KCNV1, AHNAK, GLIS3, EEPD1, SI, ERRFI1, GNAL,
NEAT1, IL1R1, TMPRSS4, TRPS1, SLC40A1, ZMIZ1, MAN1A1, TMEM74, BCO1, ARID5B, KCNJ3, BANK1, RUNX2, GRIK2, TNS3, ZNF213, PTPN12, GPATCH2, NDRG1, EHMT1, BMP5, NFE2L3, ZNF804B, MYO5A, NIPAL2,
GNG7, PKP4, SLC9A8, HYDIN, LINC03122, NACA4P, DIP2C, TOB1, CPA6, LAMC1, USP12, TUFT1, MAX, SLC1A2, CEMIP, TES, HULC, LYN, NVL, SH3BP5, ACP6, MALAT1, OSBPL8, LYPLAL1, CALM2,
ARHGAP24, TNFRSF11B, TPCN1, TJP1, PLEKHA7, SDC2, MAFB, ANKRD55, SOWAHC, BDH1, PLXDC2, PTPRQ, RHPN2, SPATA17, SYT1, C2CD3, MGLL, DAP, NUFIP1, EFEMP1, MED13L, THEM4, MRTFB, ARID2, BRINP2,
ABCA12, THADA, TMPO, CXXC5, GALNTL5, RAB9BP1, IGFBP3, GSDMC, TSPAN15, CALML5, PLOD2, CPEB4, SERP2, CYB561, DAB2, RXRA, CYP26B1, CACNG4, RAB4A, CNBD1, WNK2, SBF2, ASPH, KAZN, HOMER2,
SCG2, JMY, FLVCR2, RYBP, ODF1, NT5C2, PIEZO1, ESRP1, TMSB10, OCLN, ZC3H15, ESD, NGF, MARCKS, VMP1, LMNTD1, OSGIN1, GEM, RORA, SLC7A13, SLC25A51P1, LLGL2, MIPEP, MREG, LRP11,
KCNAB1, NUDCD1, HDGFL1, GPD2, CALCOCO1, SULT2B1, INSIG1, ZBTB7C, SOX4, GAPVD1, CCDC83, USP3, FOXG1, THRB, ENPP1, ANKRD34C, KLF10, PFKFB3, EEIG1, MPHOSPH6, SLCO2A1, DOCK4, IL6, YPEL2, PSD3,
CALCR, ULK1, ANKRD46, CEMIP2, DENND3, VANGL1, PLCXD2, ZNRF1, BFSP2, EFNB2, OR1F1, UGCG, CEBPB, SLC9A4, CFTR, DDC, TPD52, ALDOA, CARD11, SMARCA2, ZFAT, TENT5C, PLCB4, FAM43A, AZIN1,
CCSER1, CITED4, LDLRAD3, KLF5, SUCNR1, COL5A1, HK1, KRR1, ABAT, DTD1, PPP1CB, TRPC7, PITRM1, COL22A1, CRISPLD2, HMGN4, MYEOV, H2BC13, ASAP1, ARSG, LRP12, KIF5C, MMP16, PLD1, VPS13B,
SLC4A10, STRA6, OTUD7B, MPDZ, PTBP2, SEMA3C, SP3, MYO5C, CLDN4, RIPK2, STC2, TMEM150C, JAG1, CRNN, ISOC1, PRKCE, NCAM2, PLPP3, GLG1, OSR2, RAD23B, GSK3B, LINC00051, LYZL2, CACNA2D3,
AGAP1, FGF12, VAT1L, CLEC16A, DNAJB6, PPM1H, TRAPPC9, ICA1, SOX13, PHACTR3, TSC22D2, PPARGC1B, SPTBN2, CTDSPL, RPRM, IQGAP1, KIF16B, TMC1, ANG, RAG2, GALM, WWOX, SLC7A2, CHD7, HMCN1,
PTK2, CHD1, GRHL1, KCNMA1, OR7E156P, TFPI, TRIM27, ADGRL2, NEDD9, GADD45G, NR4A2, IRS1, PDGFA, GLDN, MPPED2, PAM, SV2B, ATL2, NHSL1, FN1, ENO1, RTN4, BPTF, ZNF608, KCNH7,
SPATA13, LINC00626, FUT8, CYRIB, ASB13, BCL2L1, TTC7A, RMST, BTD, INPP4A, SMPD3, INSIG2, DLC1, POU5F1B, MEGF9, CDYL, OVOL2, CALM1, TANGO6, CRIM1, GABRP, UBL3, LIPH, MGP, SCNN1B,
SCIN, TCF7L1, PGR, ZBBX, BTG1, PTPRG, GALNT7, NOS1AP, WDR75, DCLK1, RAB10, NYAP2, CMIP, TWIST2, TENM4, SLC25A21, TTLL11, SRSF1, SLC22A23, SLC24A3, HGD, GRHL2, MAP3K13, PRL, LY6E-DT,
FAM181B, GPD1L, PHLPP2, POM121L12, PIK3R1, DHCR7, SLC38A1, NMD3, ARL5B, EVX1, CLVS1, NCKAP5, DYSF, ZNRF2, DIO3OS, ADGRL4, FIGN, SMAD7, TET2, TRIO, MAPKAP1, TMEM126B, MERTK, ZHX3, USP25,
MPP7, GULP1, CMAHP, PPP3CA, QSOX1, TTC32, CXCL12, ERBB4, ERN1, TGFBR2, ID4, CACNA1D, LRATD1, ST8SIA4, KIAA1217, PIK3CB, ZBTB10, ASAP2, BMPER, ZNF462, SIAH2, JARID2, RFTN1, NPAS3, KLHL38,
TSPYL5, JADE1, DYRK2, SYPL1, LRBA, WWC1, RIN2, CDC42EP3, ATP6V1H, ATP1B1, GPR158, DMXL2, ADAMTS17, ST3GAL5, HSBP1, MRC2, PTPRF, VTI1A, BCL6, CCDC80, CLSTN2, METTL4, SGK1, SPTBN1, PITPNM2,
FOXA1, GCNT1, SLC9A1, STARD13, AP4E1, AFF1, LIPC, SAMD12, SMURF2, TIPE3, DLGAP1, MYLK, PALLD, SNTB1, RBPMS, MEIS1, PLEKHA6, NFATC2, TBCD, COBLL1, REEP3, NCALD, PRSS23, YWHAZ, PARD3,
ZNF703, CD9, RASEF, RNF126P1, GABPB1, ZNF609, ITPK1, PDE6A, TP63, FRMD4B, PLEKHF2, H4C8, MSX2, FSCB, PLK2, KSR2, ELF1, SETBP1, SMAD3, CETN3, SHANK2, NTN4, HNMT, HEY1, KCNC2,
TNIK, TFAP4, KAT6B, TRAF3IP2, SRGAP1, ANXA2, ID2, SCHIP1, FRAS1, NRIP1, KL, HMG20A, HPSE2, SPAG17, ARRB1, ADRB1, ZNF710, EPB41L4B, DKK2, PLEKHG6, ANKH, PRICKLE1, ICOSLG, HAS2-AS1, NSG2,
GNS, VIT, CDH6, TAFA5, FOXL1, NPAS2, PDHA2, SLC4A7, FBRSL1, PELI1, ACTL7B, MAL2, SLC39A6, GALNT10, SNRPE, RTKN2, SPATS2L, ZFHX3, GJA3, ARAP2, SERINC5, TMEM26, ELF3, EHF, BZW2,
SACK1A, DNAJC1, RGS6, KRT8, RAPGEF5, FSIP1, GSTM5P1, EVA1A, LRRC4C, ATP8B4, RIMS2, EDN1, FNDC3B, AXIN2, SETDB1, TMEM64, NR5A2, PFN2, INPP5A, PDE8B, ATP11B, EYA2, DOCK2, DTNB, VEZF1,
THSD7B, KITLG, NIBAN1, THSD4, LEO1, RAPGEF2, SLITRK1, GSE1, DNAJC5B, TOP1, TPRG1, ARHGAP26, DNM3, MED12L, SYBU, NECAB1, NRP1, RAB3IP, CHST12, PPARD, SEMA6A, RAD51B, ATOSA, HIPK2, CBFA2T3,
PXN, ZMYND11, PDE4D, IL22, PNKD, BUB3, NRCAM, NUDT12, ABCA1, PTGIS, CTNNBL1, SKOR1, TSPAN5, DSCAM, SLC6A6, DTWD2, PRKCH, WDR72, KCNH8, CHD6, TGIF1, FLNB, SLC9A2, SYT10, DRD1,
PDE8A, EMC2, AHR, RPS29, TBX3, BAMBI, ENDOU, TSC22D1, STAG3L4, RUNX1, FHIP1A, PRSS58, UBE2G2, NBEA, MAF, PPP2CA, CPNE4, PITPNC1, TBC1D8, TM4SF1, ROBO1, CUEDC1, MCTP2, TMX4, SNX31,
SHB, TPD52L1, CADM1, UST, C1D, P2RY1, EIF3E, ANO6, CHD2, NCOA7, DIRC3, SIPA1L2, KLC1, SUSD6, RNLS, NFIL3, AKAP6, DLG5, TM4SF18, HJV, SRPK2, CNKSR3, OSBPL10, SPRY4, ANXA9,
ACTN4, TFAP2C, RGS22, HOXB1, TPT1P8, LMBR1, CTTNBP2, CD109, IL6ST, ST13P4, ACKR3, ID1, DAPK2, ITCH, AGR2, ABHD2, SEMA3E, DOP1B, B4GALNT2, DUSP6, FOXP1, CAMK2G, SEC16B, WDR89, ADAMTS19,
DUSP10, DAGLA, SPNS2, SLC39A11, ITGB2, FBXO32, MTA3, PKIA, LRATD2, FGFR2, AP2S1, SLC25A25, ECE1, ABTB2, GJA5, MET, SDC1, SNTB2, ANO1, UNK, GTF2IRD1, CDH1, DUSP5, KLF14, ATRNL1,
TMCC1, IQGAP2, SHH, EPHA3, PABPC1, CCND1, PTPN3, RHOB, ANKS1B, ANKRD28, CA12, RNASE12, TMOD3, ZC3H13, PCGEM1, CDK6, VDAC1, UACA, LIF, VAC14, CD55, METRNL, RGS1, REXO1L2P, DEPTOR,
GLI3, RAPGEF1, MYO1E, PACS1, CXCR4, RGS18, WWP1, PLCB1, CCSER2, NFASC, PAK2, ADARB2, PLEKHA5, MCF2L2, EEFSEC, MAP2, MAP3K1, TBPL2, ENPP2, EXT1, HIVEP2, PXDN, ANKRD50, HM13, TRPM7,
RUNX1T1, ABLIM3, SNX29, ZFP36L2, STT3B, CAST, ESYT2, LRFN5, SACK1B, ZEB1, NEUROD1, SUCLG2, RAD21, PTPN1, KRT7, CAMTA1, CUX1, CSMD3, TP53INP1, STAG1, MBTPS1, IQSEC1, LMX1B, EIF3H, DAD1,
ACSS1, CELSR2, ITGA6, ITPR1, ACSBG1, EVL, PTH2R, NAALADL2, HCRTR2, SLC30A5, NT5DC3, ASB7, FOSL2, VPS37C, MGST1, VTCN1, FOXN2, TFAP2A, INPP4B, LRIG3, STON2, CIBAR1, PRDM1, FOXK1, BHLHE40,
APBB2, HECW2, CDHR3, CCN5, COPS8, PRR15, BCHE, TGFB2, AGR3, GRB10, ELOVL2, ZSWIM6, SLC12A2-DT, SIL1, LITAF, OXR1, FZD7, GATA3, PVT1, STAT4, ADK, SEMA4D, HS3ST3A1, KCNK2, MLLT3,
MTIF3, TMEM38B, SH3BGR, ZHX2, ZNF831, TPCN2, COL5A2, TPM1, RRP15, GNAQ, ANXA4, NUCB2, AGBL1, ELL2, TMCC3, P2RY2, XPR1, EEIG2, AMZ2P1, NABP1, ST7L, HS1BP3, DNAH5, SOX2, IQCJ,
UBE2I, SSBP2, EXOC4, DSP, SYNE1, TAF1B, KAT2B, SLC1A5, SEMA3A, ABCC5, ZNF706, FAM178B, RPA3, CDH26, NCOR2, MDM4, ALCAM, NSMCE2, PPARG, SCARB1, PRR15L, RNF19A, ENTREP2, SIDT1, DAPL1,
MYCNOS, RREB1, ATP2C2, USP6NL, ATP6V1G1, PHF14, BCL9, FBXW11, ZNF184, NBN, CLTC, UBE2H, CYRIA, TSPAN2, AFF3, RASSF3, ZNF507, RRM2B, EPM2A, ABHD17C, SEMA4B, SLCO3A1, UBE2V1, DCN, CD96,
LYPD6B, LRCH1, BASP1, TACR1, PRLR, SCMH1, ANKRD11, SPSB1, CCDC148, MAST4, HIF1A, CLMN, SLC25A24, RDH10, NCEH1, LYZL1, CIBAR2, PTPRN2, MBNL1, OSGIN2, KRT80, TMEM65, SULF1, FAM110B, CAMK1D,
ESR1, CHST11, GUCA1A, KALRN, IRF2BP2, ADGRB3, SPIN1, ST3GAL1, AREG, KATNAL1, IGSF3, SERTAD2, TMEM94, CEP350, CPT1A, HMGA2, PKD1L2, PHLDA1, IPPK, ATP9A, MFSD6, MEX3B, SPRED2, MTUS1, TMEM184A,
DEPDC1B, PUS10, LTBP1, QTGAL, PRPF18, SYTL2, ADAMTSL3, PTPRK, CMTM8, TEAD1, SHROOM3, FOXJ3, NTRK3, PAQR5, OPRM1, SUGT1P1, DTWD1, MAL, DHX40, OTOL1, EXOC6B, USP10, RFC3, NPSR1, KCNG1,
AKAP13, PKP1, PLEC, NOVA1, PIP4K2A, TRIM7, RAP1B, QKI, KCNMB2, SLC45A1, HCCAT5, PSMG1, SLC7A8, RETREG1, AP1B1, RGS3, RNF144A, KLF4, ERGIC1, GARNL3, TBC1D9, KMT2E-AS1, TSHZ3, NR4A3, GRM4,
SNAI1, RBMS1, TIAM1, MAPK6, ABLIM1, ACSL3, VAV2, MAGI3, ENC1, ERMP1, CAPN5, SLC1A4, SDK1, ARHGEF26, GPR37L1, SLC4A3, STK3, RAP1GAP2, LINC00052, TRIB1, ECI2, RBMS3, RAPGEF4, DIP2B, AMIGO2,
N4BP3, MYO10, ADGRG6, GRAMD2B, EFNA1, CSRP1, NF2, NSMCE1, NR2F2, VGLL4, TBC1D5, CD93, GATA5, PLEKHG1, SYCP2, WDR70, GALNTL6, GABBR2, TP73, PERP, NAIF1, MGMT, CAPG, CREB3L2, SEMA3D,
CPPED1, COL26A1, NOCT, OSBPL9, EPHA6, TRAK1, SPAG16, NBPF4, TGM2, DAAM1, SH3PXD2B, CDYL2, STIM2, TPK1, NFIB, ACP3, COBL, ATXN1, POR, AMOTL2, SLC44A1, RELL1, SLC7A5, NAV2, PRDM16,
EFHD1, EMP1, GFRA1, EYS, GPR139, WIPI1, KIF5B, PGRMC2, HOMER1, OTX2, BTN3A2, UMODL1, ABCA8, DKK1, UBE2E2, KCNK1, PTDSS1, DTNA, PBX1, EPHA4, ATIC, SLITRK6, FAM174B, RND3, AHCYL2,
LRP1B, NRSN1, MIPOL1, SPIDR, SPPL2A, SYNE2, SOX6, PAPSS2, ADGRF1, SPOCK1, TRAM2, LIMCH1, LRIG1, CDH18, CDH17, LAPTM4A, IFNG, TMED10, SMARCD2, ST8SIA6, EMCN, CTNND2, RARRES1, UTRN, UBC,
MAML3, PIK3C2G, FSTL4, LINC00173, AMOTL1, CEP112, ZNF281, PUM2, PAWR, ONECUT1, TPBG, NR6A1, MYB, LINC00111, SCAND3, AFAP1
